Organism: Homo sapiens
Source: Human Phenotype Ontology gene annotations

Genes with this phenotype in their diseases (28):
- ALS2 (alsin Rho guanine nucleotide exchange factor ALS2): amyotrophic lateral sclerosis type 2, juvenile (OMIM:205100)
- ARSA (arylsulfatase A): Metachromatic leukodystrophy, adult form (ORPHA:309271, occasional); Metachromatic leukodystrophy, late infantile form (ORPHA:309256, frequent); Metachromatic leukodystrophy, juvenile form (ORPHA:309263, occasional)
- ASAH1 (N-acylsphingosine amidohydrolase 1): Farber disease (ORPHA:333, frequent)
- COL25A1 (collagen type XXV alpha 1 chain): Neurogenic arthrogryposis multiplex congenita (ORPHA:1143, very frequent)
- DCAF8 (DDB1 and CUL4 associated factor 8): giant axonal neuropathy 2 (OMIM:610100)
- ERGIC1 (endoplasmic reticulum-golgi intermediate compartment 1): Neurogenic arthrogryposis multiplex congenita (ORPHA:1143, very frequent)
- FBXO38 (F-box protein 38): neuronopathy, distal hereditary motor, type 2D (OMIM:615575)
- HINT1 (histidine triad nucleotide binding protein 1): Autosomal recessive axonal neuropathy with neuromyotonia (ORPHA:324442, very frequent)
- HNRNPA1 (heterogeneous nuclear ribonucleoprotein A1): Inclusion body myopathy with Paget disease of bone and frontotemporal dementia (ORPHA:52430, occasional)
- HNRNPA2B1 (heterogeneous nuclear ribonucleoprotein A2/B1): Inclusion body myopathy with Paget disease of bone and frontotemporal dementia (ORPHA:52430, occasional)
- HSPB1 (heat shock protein family B (small) member 1): Autosomal dominant Charcot-Marie-Tooth disease type 2F (ORPHA:99940, very frequent)
- HSPB8 (heat shock protein family B (small) member 8): Charcot-Marie-Tooth disease axonal type 2L (OMIM:608673)
- MFN2 (mitofusin 2): Autosomal dominant Charcot-Marie-Tooth disease type 2A2 (ORPHA:99947, very frequent)
- MPV17 (mitochondrial inner membrane protein MPV17): Charcot-Marie-Tooth disease, axonal, type 2EE (OMIM:618400)
- OPA1 (OPA1 mitochondrial dynamin like GTPase): Autosomal dominant optic atrophy plus syndrome (ORPHA:1215, occasional)
- PLA2G6 (phospholipase A2 group VI): PLA2G6-related neurodegeneration, infantile-onset (ORPHA:35069, frequent); neurodegeneration with brain iron accumulation 2A (OMIM:256600, 2/6)
- PRPS1 (phosphoribosyl pyrophosphate synthetase 1): Lethal ataxia with deafness and optic atrophy (ORPHA:1187, very frequent)
- PSAP (prosaposin): Metachromatic leukodystrophy, adult form (ORPHA:309271, occasional); Metachromatic leukodystrophy, late infantile form (ORPHA:309256, frequent); Metachromatic leukodystrophy, juvenile form (ORPHA:309263, occasional)
- SCO2 (synthesis of cytochrome C oxidase 2): Autosomal recessive axonal Charcot-Marie-Tooth disease due to copper metabolism defect (ORPHA:521411, frequent)
- SCYL2 (SCY1 like pseudokinase 2): Neurogenic arthrogryposis multiplex congenita (ORPHA:1143, very frequent)
- SH3TC2 (SH3 domain and tetratricopeptide repeats 2): Charcot-Marie-Tooth disease type 4C (ORPHA:99949, very frequent)
- SLC12A6 (solute carrier family 12 member 6): agenesis of the corpus callosum with peripheral neuropathy (OMIM:218000)
- SMN1 (survival of motor neuron 1, telomeric): spinal muscular atrophy, type III (OMIM:253400, 2/2)
- SMN2 (survival of motor neuron 2, centromeric): spinal muscular atrophy, type III (OMIM:253400, 2/2)
- SPG7 (SPG7 matrix AAA peptidase subunit, paraplegin): Primary lateral sclerosis (ORPHA:35689, frequent)
- TBCE (tubulin folding cofactor E): Early-onset progressive encephalopathy-spastic ataxia-distal spinal muscular atrophy syndrome (ORPHA:496756, frequent)
- TBCK (TBC1 domain containing kinase): hypotonia, infantile, with psychomotor retardation and characteristic facies 3 (OMIM:616900, 5/9); TBCK-related encephalopathy-severe hypotonia-craniofacial dysmorphism syndrome (ORPHA:488632, very frequent)
- VCP (valosin containing protein): frontotemporal dementia and/or amyotrophic lateral sclerosis 6 (OMIM:613954, 4/4); Inclusion body myopathy with Paget disease of bone and frontotemporal dementia (ORPHA:52430, occasional)

Phenotype: EMG: chronic denervation signs
Evidence of chronic denervation on electromyography.
Identifier: HP:0003444
Parent terms: is a EMG: neuropathic changes
